Organism: Homo sapiens
Source: Harmonizome dataset PFOCR Pathway Figure Associations 2023
Set type: pathway

Genes (19):
IFNG, PSMA1, PSMA2, PSMA3, PSMA4, PSMA5, PSMA6, PSMA7, PSMB1, PSMB10, PSMB2, PSMB3, PSMB4, PSMB5, PSMB6, PSMB7, PSMB8, PSMB9, PSME2

Gene list: PMC2621002__F3
Quantitative Proteomics Analysis of Macrophage Rafts Reveals Compartmentalized Activation of the Proteasome and of Proteasome-mediated ERK Activation in Response to Lipopolysaccharide (Pathway Figure Optical Character Recognition, )
Study: PMC2621002
Link: https://pfocr.wikipathways.org/figures/PMC2621002__F3.html
